Organism: Homo sapiens
Source: Enrichr library Rummagene signatures
Set type: gene sets mined from supplementary tables of open-access papers
Resource: https://rummagene.com/

Labelled down (31):
- UGT2B7 (UDP glucuronosyltransferase family 2 member B7)
- BLVRA (biliverdin reductase A)
- CPOX (coproporphyrinogen oxidase)
- PPOX (protoporphyrinogen oxidase)
- ALAS2 (5'-aminolevulinate synthase 2)
- UROS (uroporphyrinogen III synthase)
- UGT2B10 (UDP glucuronosyltransferase family 2 member B10)
- EARS2 (glutamyl-tRNA synthetase 2, mitochondrial)
- HMBS (hydroxymethylbilane synthase)
- BLVRB (biliverdin reductase B)
- HMOX1 (heme oxygenase 1)
- UGT2A3 (UDP glucuronosyltransferase family 2 member A3)
- UGT2B28 (UDP glucuronosyltransferase family 2 member B28)
- UROD (uroporphyrinogen decarboxylase)
- CP (ceruloplasmin)
- GUSB (glucuronidase beta)
- FECH (ferrochelatase)
- ALAS1 (5'-aminolevulinate synthase 1)
- ALAD (aminolevulinate dehydratase)
- EPRS1 (glutamyl-prolyl-tRNA synthetase 1)
- UGT2B17 (UDP glucuronosyltransferase family 2 member B17)
- COX15 (cytochrome c oxidase assembly factor COX15)
- UGT2B4 (UDP glucuronosyltransferase family 2 member B4)
- FTH1 (ferritin heavy chain 1)
- COX10 (cytochrome c oxidase assembly factor heme A:farnesyltransferase COX10)
- MMAB (metabolism of cobalamin associated B)
- HCCS (holocytochrome c synthase)
- UGT2B15 (UDP glucuronosyltransferase family 2 member B15)
- FTL (ferritin light chain)
- UGT2B11 (UDP glucuronosyltransferase family 2 member B11)
- HMOX2 (heme oxygenase 2)

Set: PMC4496176-oncotarget-06-8687-s002.xls-breast down-regulated-Unnamed 59
Study: PMC4496176
